Pericyte, Skeletal muscle
Mus musculus, CellMarker 2.0

Cell Ontology: CL:0000669
Papers: Hic1 Defines Quiescent Mesenchymal Progenitor Subpopulations with Distinct Functions and Fates in Skeletal Muscle Regeneration. Cell stem cell 2019 (PMID 31809738)
Tissue: Skeletal muscle
Condition: normal

Marker genes (5):
- Cspg4 (chondroitin sulfate proteoglycan 4): experiment (PMID 31809738)
- Kcnj8 (potassium inwardly-rectifying channel, subfamily J, member 8): experiment (PMID 31809738)
- Mcam (melanoma cell adhesion molecule): experiment (PMID 31809738)
- Pdgfrb (platelet derived growth factor receptor, beta polypeptide): experiment (PMID 31809738)
- Rgs5 (regulator of G-protein signaling 5): experiment (PMID 31809738)
